microRNA set: Slc10a5
Species: Mus musculus
Database: miEAA, miRTarBase mature

microRNAs (6):
mmu-miR-1938, mmu-miR-342-5p, mmu-miR-466m-3p, mmu-miR-466o-3p, mmu-miR-466q, mmu-miR-705
